Vitamin B1 (thiamin) metabolism
Rattus norvegicus, Reactome, Enrichment Map gene sets

Identifier: 10184989
Note: members projected from human orthologs

Genes (4):
- Thtpa (thiamine triphosphatase)
- Tpk1 (thiamin pyrophosphokinase 1)
- Slc19a3 (solute carrier family 19 member 3)
- Slc19a2 (solute carrier family 19 member 2)
